Phenotype: abnormal Harderian gland porphyrin secretion
Species: Mus musculus
Database: Mouse Genome Informatics, Mammalian Phenotype annotations of single-gene genotypes
Description: anomaly in the production and/or release of porphyrin(s), the pigment(s) responsible for the red discoloration of ocular and/or nasal discharges in rodents; in rats, protoporhyrin IX accounts for most of the porphyrin produced and stored in the Harderian gland; in some rodents the concentration of porphyrins in the Harderian glands varies according to sex and species, and tends to be higher in females than in males
Identifier: MP:0013476
Parent terms: is a abnormal Harderian gland physiology

Genes whose perturbation gives this phenotype (2):
- Prlr (prolactin receptor): Prlr<tm1Cnp>/Prlr<tm1Cnp> PMID:11133844
- Mc5r (melanocortin 5 receptor): Mc5r<tm1Cone>/Mc5r<tm1Cone> PMID:9413988
